GO term: positive regulation of superoxide dismutase activity
Species: Homo sapiens
Database: Gene Ontology annotations
Description: Any process that activates or increases the frequency, rate or extent of superoxide dismutase activity.
Identifier: GO:1901671
Synonyms: activation of superoxide:superoxide oxidoreductase activity; positive regulation of superoxide:superoxide oxidoreductase activity; up regulation of superoxide dismutase activity; up regulation of superoxide:superoxide oxidoreductase activity; up-regulation of superoxide dismutase activity; up-regulation of superoxide:superoxide oxidoreductase activity
Parent terms: is a positive regulation of oxidoreductase activity; is a regulation of superoxide dismutase activity
Aspect: biological process
Evidence codes: IDA direct assay

Genes annotated directly (1):
- SIRT3 (sirtuin 3): involved in, IDA PMID:25210848
